SLC37A4
Homo sapiens, miEAA, NPInter mature

microRNAs (65):
hsa-miR-103a-2-5p, hsa-miR-1224-3p, hsa-miR-1251-5p, hsa-miR-1260a, hsa-miR-1260b, hsa-miR-129-2-3p, hsa-miR-129-5p, hsa-miR-130b-3p, hsa-miR-135b-5p, hsa-miR-146a-3p, hsa-miR-146b-5p, hsa-miR-150-3p, hsa-miR-182-3p, hsa-miR-185-3p, hsa-miR-188-3p, hsa-miR-193b-3p, hsa-miR-195-3p, hsa-miR-196a-3p, hsa-miR-202-3p, hsa-miR-204-5p, hsa-miR-211-5p, hsa-miR-219a-5p, hsa-miR-223-3p, hsa-miR-224-3p, hsa-miR-27b-3p,
hsa-miR-298, hsa-miR-29a-5p, hsa-miR-29b-2-5p, hsa-miR-3138, hsa-miR-3183, hsa-miR-3184-3p, hsa-miR-3198, hsa-miR-320b, hsa-miR-320c, hsa-miR-320d, hsa-miR-330-3p, hsa-miR-331-3p, hsa-miR-335-3p, hsa-miR-361-3p, hsa-miR-370-3p, hsa-miR-378a-5p, hsa-miR-378b, hsa-miR-378c, hsa-miR-378d, hsa-miR-378e, hsa-miR-378f, hsa-miR-378h, hsa-miR-378i, hsa-miR-422a, hsa-miR-423-5p,
hsa-miR-4254, hsa-miR-4274, hsa-miR-4294, hsa-miR-4306, hsa-miR-4308, hsa-miR-4309, hsa-miR-4429, hsa-miR-4644, hsa-miR-494-3p, hsa-miR-580-3p, hsa-miR-665, hsa-miR-6893-3p, hsa-miR-711, hsa-miR-7153-5p, hsa-miR-922
